Organism: Homo sapiens
Source: TFLink, small- and large-scale evidence

Targets (1290):
AAGAB, AAMP, AARS1, ABCA7, ABCB8, ABHD17B, ABHD2, ABHD8, ACAP2, ACAT2, ACBD4, ACO2, ACOT8, ACTL6A, ACTN1, ACYP1, ADAD2, ADAMTSL5, ADD1, ADGRD1, ADPRHL1, AEN, AFF1, AFMID, AGBL5,
AGPAT1, AGPAT5, AHCYL2, AHSA1, AIDA, AIRIM, AK2, AKAP8, AKAP8L, AKIRIN2, AKR1E2, ALDH4A1, ALKBH6, ALKBH7, ANAPC15, ANAPC5, ANKFY1, ANKHD1, ANKHD1-EIF4EBP3, ANKRD11, ANKRD16, ANKRD23, ANKRD27, ANKRD28, ANKRD39,
ANKRD54, ANKZF1, ANP32A, ANP32E, AP1G1, AP2A1, AP2S1, AP3M2, APC2, ARB2A, AREL1, ARF3, ARHGAP19, ARHGEF10, ARID4A, ARID4B, ARL13B, ARL16, ARL4A, ARL6IP6, ARMC1, ARMH1, ARMH4, ARPC3, ARPC4,
ARPC4-TTLL3, ARRDC4, ARVCF, ASAH1, ASPM, ATF7, ATF7-NPFF, ATF7IP2, ATG101, ATG16L2, ATG3, ATG4C, ATG9A, ATP5F1B, ATP5IF1, ATP5MC1, ATP5PD, ATP6AP1, ATP6AP2, ATP8A1, ATP8B3, ATPAF2, ATXN2L, AURKA, BABAM1,
BAHD1, BAIAP3, BANP, BAZ1B, BBS12, BBX, BCAS3, BCCIP, BCL2L1, BCL6, BIVM, BLOC1S3, BLZF1, BMAL1, BOD1, BORA, BPGM, BRCA1, BRIP1, BROX, BTD, BUB1, BUB3, BZW1, C10orf143,
C17orf58, C19orf81, C1orf216, C1QTNF6, C21orf58, C22orf39, C3orf18, C5orf22, C9orf85, CA11, CABIN1, CACNA1G, CALCOCO1, CALM1, CALM2, CALM3, CALN1, CALR, CAMTA1, CANX, CARS2, CAT, CBLN1, CBX3, CBX5,
CBX8, CBY1, CCDC137, CCDC144NL, CCDC148, CCDC159, CCDC163, CCDC174, CCDC61, CCDC66, CCDC77, CCHCR1, CCNB1, CCNB1IP1, CCNB2, CCNF, CCNJ, CCNK, CCNL2, CCT3, CCT7, CCZ1, CCZ1B, CD70, CDC23,
CDC25C, CDC45, CDCA2, CDCA3, CDCA7, CDCA7L, CDCA8, CDIPT, CDK1, CDK11A, CDK11B, CDK12, CDK16, CDK2AP2, CDKL3, CDKN3, CDON, CDR2, CEBPG, CENPA, CENPE, CENPF, CENPK, CENPM, CENPN,
CENPQ, CENPX, CEP131, CEP164, CEP192, CEP295, CEP41, CEP44, CEP68, CEP89, CEP95, CETN2, CFAP20, CFAP221, CFAP43, CFAP96, CGGBP1, CHAF1A, CHCHD2, CHCHD6, CHD6, CHD9, CHEK2, CHLSN, CHMP4B,
CHRNB1, CIC, CIT, CKAP2, CKAP2L, CKAP5, CKS1B, CKS2, CLHC1, CLK3, CLPB, CLSTN3, CMC2, CNEP1R1, CNNM3, CNOT1, CNOT3, CNPY3, COASY, COL23A1, COMMD6, COPE, COPS3, COPS5, COPS7B,
COPZ1, COQ7, COQ8A, COTL1, COX6B1, COX7C, CPEB4, CPSF2, CREB3L3, CREB3L4, CREBRF, CRHR1, CRTC2, CSPP1, CSTF1, CTPS1, CTTNBP2NL, CUL2, CYB5A, CYB5B, CYB5R5, CYLD, CYP2R1, CYTH2, DAP3,
DAPK3, DAZAP2, DCAF11, DCAF15, DCAF4, DCAF7, DCP2, DCTN4, DCUN1D3, DCUN1D4, DDA1, DDIAS, DDIT3, DDOST, DDX19B, DDX23, DDX39A, DDX49, DDX5, DDX50, DDX54, DEDD2, DEF8, DENR, DERL3,
DGAT2, DHCR24, DHCR7, DHFR2, DHRS2, DHX38, DICER1, DISP3, DLGAP5, DMXL1, DNAAF3, DNAAF6, DNAI3, DNAJB5, DNAJC11, DNAJC28, DNM2, DOHH, DOLPP1, DPH2, DRC3, DROSHA, DUSP10, DYNC1I2, DYNLL1,
E2F3, EBP, ECT2, EDEM3, EDF1, EED, EEF1D, EEF1E1, EEF1E1-BLOC1S5, EEFSEC, EFCAB11, EFCAB6, EFNB2, EGLN2, EHD4, EIF2AK3, EIF5, ELAC2, ELMO2, ELOC, ELP4, EMC9, EME1, EML2, ENSA,
EP400P1, ERCC2, ERCC5, ERCC6L2, ERCC8, ERI2, ERI3, ERP44, ERV3-1, ESCO2, ETF1, ETV5, EVI5L, EWSR1, EXOC4, EXOSC1, EZH2, F11R, FAAP24, FADS2, FAHD1, FAM117A, FAM156A, FAM168A, FAM204A,
FAM222B, FAM227A, FAM32A, FAM53C, FAR1, FASTKD3, FBH1, FBXL19, FBXL9P, FBXO24, FBXO33, FBXO5, FBXO8, FBXW11, FCF1, FCHO1, FDFT1, FDPS, FEM1A, FEN1, FER, FGD6, FGF7, FHIT, FICD,
FKBP14, FKBP8, FLAD1, FLCN, FMN1, FNBP4, FOS, FOXK2, FRAT1, FRG1, FRYL, FTSJ3, FUS, FUT8, FYN, G3BP1, GATAD2A, GATAD2B, GATB, GBF1, GDF11, GGCT, GGPS1, GID4, GIPC1,
GLA, GLCCI1, GLO1, GLRX5, GNA12, GNB2, GOLGA3, GOLGB1, GOLPH3L, GOLT1B, GOT1, GPR108, GPR137C, GRIPAP1, GRK4, GSK3B, GSPT1, GTF2A1, GTF2E1, GTF2H4, GTPBP1, GTPBP3, GTPBP6, H2AC11, H2AC12,
H2AC25, H2AC4, H2AC7, H2AX, H2AZ2, H2BC11, H2BC12, H2BC15, H2BC26, H2BC4, H3-3A, H3C1, H4C1, HACL1, HAGH, HAPSTR1, HAUS8, HBP1, HDAC4, HDAC8, HDDC2, HDGFL2, HERC3, HES1, HGS,
HIKESHI, HINFP, HINT2, HIRA, HJURP, HLTF, HMG20A, HMGB1, HMGCS1, HMGN3, HMMR, HNRNPA1, HNRNPA2B1, HNRNPAB, HNRNPC, HNRNPH2, HNRNPK, HNRNPL, HNRNPR, HNRNPUL1, HNRNPUL2, HNRNPUL2-BSCL2, HOMEZ, HRAS, HSCB,
HSF2, HSP90B1, HSPA5, HSPA8, HSPB6, HSPBAP1, HYAL2, HYCC1, HYCC2, IARS1, IBTK, ID2, IFRD2, IFT27, IFT52, IK, IL10RA, IL23A, IL6ST, ILF2, ILF3, IMMP1L, INCENP, ING1, ING4,
INPP5B, INTS3, INTS4, INVS, IP6K1, IQCH, IREB2, ISCA2, ISLR2, ISOC2, JMJD6, JPT1, JPT2, JUP, KANK3, KANSL1, KANSL2, KAT6B, KAT7, KATNB1, KBTBD4, KCNAB2, KCNH5, KCTD10, KCTD2,
KCTD7, KCTD9, KDM4B, KHSRP, KIAA0319L, KIF18B, KIF1B, KIF9, KLF10, KLF5, KLF6, KLHDC10, KLHDC9, KLHL18, KLHL25, KLHL28, KLHL6, KMT5C, KPNA2, KPNA4, KPNB1, KRABD5, LAMP1, LAMTOR2, LAMTOR4,
LANCL2, LARS1, LCA5, LCMT1, LEMD3, LENG1, LIN37, LLPH, LMAN2, LMBR1L, LMCD1, LMNTD2, LMO4, LNX2, LRCH4, LRPPRC, LRRC28, LRRC41, LRRC45, LRRC74B, LSM4, LTBP4, LTN1, LYPLA2, LYRM1,
MACO1, MAEA, MAF1, MAGI3, MANF, MAOA, MAP3K3, MARCHF2, MAT2A, MATCAP1, MAU2, MBD6, MBOAT2, MBTD1, MCM3, MCM5, MDC1, MDH2, MED19, MED24, MED29, MED30, MED8, MEIS1, MEIS2,
METTL13, METTL17, METTL23, MFSD12, MGRN1, MIA, MIA-RAB4B, MIA2, MLEC, MMAB, MMACHC, MMUT, MNMIP1, MORN4, MOSPD3, MPHOSPH8, MPND, MPP2, MPRIP, MPV17L2, MPZL1, MRPL18, MRPL24, MRPL27, MRPL37,
MRPL50, MRPS12, MRPS18B, MRPS30, MSANTD4, MSH2, MSL3, MSMO1, MSTO1, MTCH1, MTERF3, MTFR2, MTHFD2, MTMR12, MTMR4, MTMR9, MTOR, MTR, MTRR, MVD, MVK, MXD4, MYH10, MYL11, MYL12A,
MYO9B, MZT1, NAA60, NABP2, NAIF1, NAP1L4, NARF, NARS1, NBR1, NCDN, NCK2, NCOA2, NDUFA2, NDUFAF2, NDUFAF8, NDUFB1, NDUFB11, NDUFB3, NDUFS3, NDUFS8, NEK10, NEK3, NELFE, NEMP1, NF2,
NFATC2IP, NFKBIB, NFYA, NGDN, NIPAL3, NLGN2, NLK, NME7, NOL6, NOP14, NOSIP, NPC2, NPHP4, NR2C2, NR6A1, NRDC, NRL, NSDHL, NSFL1C, NSUN3, NSUN5, NUBP2, NUCB2, NUCKS1, NUDCD2,
NUDT13, NUDT16, NUDT2, NUDT21, NUMB, NUP62CL, NUP98, NXT2, OARD1, OGFOD1, ONECUT2, ORC2, ORMDL2, OSBPL9, OSTC, OTUB2, OXLD1, P4HB, PABPN1, PACSIN2, PAF1, PAIP2B, PAN2, PANK2, PARP16,
PARP3, PASK, PAXIP1, PC, PCLAF, PCNT, PCSK4, PDCL, PDE12, PDE6D, PDIA4, PDIA6, PDK2, PDP2, PDXDC1, PDXP, PEAK1, PER1, PER2, PET100, PEX1, PFDN4, PGAP2, PGD, PGK1,
PGP, PHB1, PHF12, PHF5A, PHPT1, PHRF1, PHTF2, PIF1, PIGN, PIN1, PIPOX, PKNOX1, PKP4, PLA2G15, PLAC1, PLCL1, PLEKHA8, PLPBP, PMEL, PMF1, PMVK, PNKD, PNN, PNPO, POGLUT2,
POLG, POLR1A, POLR1D, POLR1G, POLR2I, POLR3K, PPIA, PPM1B, PPP1R10, PPP1R13L, PPP1R3F, PPP1R7, PPP2R5A, PPP2R5E, PPP5D1P, PPP6R3, PPWD1, PQBP1, PRADC1, PRCP, PRDM2, PRKACA, PRKCE, PRKCI, PRMT1,
PROSER3, PRPF31, PRPF40A, PRR11, PRR14, PRRG2, PRSS3, PSAT1, PSIP1, PSMA5, PSMB3, PSMC5, PSMD4, PTBP1, PTCD3, PTDSS1, PTMA, PTP4A2, PTRH1, PWWP2A, PXMP4, PYCR2, QRSL1, R3HDM1, RAB11B,
RAB28, RAB39A, RAB3A, RAB3D, RAB40B, RAB4B, RAB5B, RAB5C, RAB8A, RABL3, RACGAP1, RAD54L, RALB, RALGPS1, RAP2B, RASSF7, RBL2, RBM10, RBM27, RBM3, RBM39, RBM4, RBM42, RBM48, RC3H2,
RCL1, RCN2, RECQL, REEP6, RELCH, RERE, RFC1, RFWD3, RFX1, RFX2, RGS9BP, RHBDD3, RHCE, RHPN1, RIMBP2, RIOK2, RITA1, RMI1, RMND5A, RNASEK, RNASEK-C17orf49, RND1, RNF121, RNF13, RNF167,
RNF181, RNF26, RNF34, RNF5, RNF6, RNFT1, RNFT2, ROGDI, RP2, RPL18A, RPL19, RPL32, RPL38, RPL6, RPS11, RPS19, RPS26, RPS27A, RPS3A, RPS7, RRBP1, RRP9, RSBN1L, RTN4, RTN4IP1,
RTP4, RTRAF, RUMY1, RUMY2, RUVBL1, SACK1D, SAMTOR, SAP130, SAP30L, SAPCD2, SARNP, SARS2, SAXO6, SCAI, SCAMP2, SCYL3, SDHD, SELENOO, SELENOW, SEPTIN6, SERTAD1, SERTAD2, SETD3, SETD5, SFPQ,
SFXN5, SHARPIN, SHC1, SHKBP1, SIN3A, SIRT2, SKA2, SKIC2, SLC11A2, SLC17A7, SLC25A11, SLC25A19, SLC25A25, SLC25A28, SLC25A42, SLC25A53, SLC26A2, SLC2A8, SLC35A5, SLC35E2A, SLC35F2, SLC39A1, SLC39A3, SLC43A2, SLC46A3,
SLC49A4, SMARCA2, SMC3, SMIM12, SMIM7, SMTN, SMUG1, SMYD3, SNRNP25, SNRNP40, SNRPB2, SNRPE, SNRPF, SNX11, SNX12, SNX16, SNX32, SOD2, SORT1, SP1, SP2, SP3, SPAG7, SPC24, SPC25,
SPG7, SPNS1, SPRING, SPRYD3, SPSB3, SPTLC2, SRGAP2, SRGAP2C, SRI, SRP19, SRP9, SS18, SSR3, SSR4, SSX1, SSX3, ST3GAL2, ST3GAL3, STAP2, STARD3NL, STARD4, STARD7, STAT3, STIP1, STK11,
STK11IP, STK35, STK40, STPG1, STRIP1, STT3A, STX4, STYXL1, SUCO, SUGP1, SUN1, SYF2, SZT2, TADA3, TAF15, TAF2, TAFA2, TANGO2, TARDBP, TARS1, TARS2, TASOR2, TBC1D10B, TBC1D17, TBC1D22B,
TBCB, TCERG1, TCF19, TCP1, TCP11L2, TCTN3, TDP1, TDRKH, TEDC1, TEPSIN, TESK2, TFPT, TGFB1, THAP8, TICRR, TIGD5, TIMM17B, TIMM8B, TIMP1, TK1, TLE6, TM9SF4, TMBIM6, TMEM115, TMEM160,
TMEM161A, TMEM167A, TMEM205, TMEM208, TMEM217, TMEM218, TMEM248, TMEM256, TMEM256-PLSCR3, TMEM258, TMEM260, TMEM38A, TMEM45A, TMEM45B, TMEM53, TMEM60, TMEM70, TMEM94, TMEM97, TMPO, TMTC4, TMX2, TNPO2, TNPO3, TNRC6B,
TOGARAM1, TOM1L2, TOMM40, TOMM40L, TOP2A, TOP2B, TP53BP1, TPD52L2, TPRA1, TPRN, TPST1, TPX2, TRAF2, TRAFD1, TRAPPC6A, TRIM11, TRIM59, TRIM68, TRIOBP, TRIP10, TSACC, TSPAN15, TSPAN31, TSPYL6, TTBK2,
TTC16, TTC23, TTC9C, TTF2, TTLL5, TTLL7, TUBB4B, TUBGCP5, TULP3, TXNDC16, TXNIP, TXNL4B, TYK2, UBA1, UBALD2, UBC, UBE2B, UBE2I, UBE2Q1, UBE3B, UBQLN4, UBR2, UFC1, UFD1, UFSP2,
UGP2, UIMC1, UNG, UQCRC2, UQCRH, UROS, USF3, USP1, USP15, USP5, UTP18, UVRAG, VARS2, VBP1, VCP, VEZT, VIPAS39, VPS4B, WARS1, WBP1, WBP1L, WDCP, WDR25, WDR36, WDR45,
WDR6, WDR62, WDR81, WDR83, WDR83OS, WDR89, WDTC1, WFS1, WHAMM, WRAP53, XAB2, XPO1, XRCC3, XRCC4, YBX1, YIF1A, YIPF4, YJU2, YJU2B, YPEL1, YPEL2, YWHAQ, YY1AP1, ZBED5, ZBTB18,
ZBTB20, ZBTB22, ZBTB3, ZBTB5, ZBTB9, ZC2HC1C, ZCCHC17, ZDHHC13, ZDHHC16, ZDHHC5, ZDHHC9, ZFTRAF1, ZFYVE21, ZKSCAN5, ZMYM2, ZMYM5, ZMYND8, ZNF100, ZNF101, ZNF107, ZNF117, ZNF133, ZNF138, ZNF143, ZNF169,
ZNF175, ZNF189, ZNF195, ZNF225, ZNF226, ZNF227, ZNF253, ZNF257, ZNF267, ZNF273, ZNF292, ZNF300, ZNF317, ZNF343, ZNF384, ZNF417, ZNF43, ZNF431, ZNF436, ZNF493, ZNF519, ZNF526, ZNF552, ZNF555, ZNF556,
ZNF564, ZNF574, ZNF597, ZNF611, ZNF622, ZNF626, ZNF654, ZNF66, ZNF675, ZNF678, ZNF680, ZNF687, ZNF688, ZNF689, ZNF691, ZNF695, ZNF701, ZNF709, ZNF714, ZNF718, ZNF721, ZNF724, ZNF726, ZNF736, ZNF738,
ZNF77, ZNF774, ZNF775, ZNF785, ZNF8, ZNF837, ZNF92, ZNF93, ZRANB3, ZSCAN20, ZSWIM1, ZSWIM3, ZSWIM4, ZWINT, ZZZ3

Transcription factor: ASH1L (ASH1 like histone lysine methyltransferase)
